MIR19B2 (Homo sapiens): relations recorded in curated interaction databases

MIR19B2 interacts with ADARB1 (BioGRID) [PMID 28431233]; AIMP1 (BioGRID) [PMID 28431233]; AIMP2 (BioGRID) [PMID 28431233]; AQR (BioGRID) [PMID 28431233]; ATF1 (BioGRID) [PMID 28431233]; C1QBP (BioGRID) [PMID 28431233]; CELF1 (BioGRID) [PMID 28431233]; CPSF1 (BioGRID) [PMID 28431233]; CPSF6 (BioGRID) [PMID 28431233]; DARS1 (BioGRID) [PMID 28431233]; DDX1 (BioGRID) [PMID 28431233]; DDX21 (BioGRID) [PMID 28431233]; DDX23 (BioGRID) [PMID 28431233]; DDX3X (BioGRID) [PMID 28431233]; DDX3Y (BioGRID) [PMID 28431233]; DHX36 (BioGRID) [PMID 28431233]; DHX37 (BioGRID) [PMID 28431233]; EIF2AK2 (BioGRID) [PMID 28431233]; EPRS1 (BioGRID) [PMID 28431233]; ESRP1 (BioGRID) [PMID 28431233]; FAM98A (BioGRID) [PMID 28431233]; FUS (BioGRID) [PMID 28431233]; HARS2 (BioGRID) [PMID 28431233]; HNRNPA0 (BioGRID) [PMID 28431233]; HNRNPA1 (BioGRID) [PMID 28431233].
MIR19B2 interacts with HNRNPA2B1 (BioGRID) [PMID 28431233]; HNRNPA3 (BioGRID) [PMID 28431233]; HNRNPF (BioGRID) [PMID 28431233]; HNRNPH1 (BioGRID) [PMID 28431233]; HNRNPH2 (BioGRID) [PMID 28431233]; HNRNPH3 (BioGRID) [PMID 28431233]; HNRNPK (BioGRID) [PMID 28431233]; HNRNPL (BioGRID) [PMID 28431233]; HNRNPM (BioGRID) [PMID 28431233]; HNRNPR (BioGRID) [PMID 28431233]; IARS1 (BioGRID) [PMID 28431233]; IGF2BP1 (BioGRID) [PMID 28431233]; IGF2BP2 (BioGRID) [PMID 28431233]; IGF2BP3 (BioGRID) [PMID 28431233]; KARS1 (BioGRID) [PMID 28431233]; KNOP1 (BioGRID) [PMID 28431233]; LARP7 (BioGRID) [PMID 28431233]; LARS1 (BioGRID) [PMID 28431233]; LIN28A (BioGRID) [PMID 28431233]; LRPPRC (BioGRID) [PMID 28431233]; MARS1 (BioGRID) [PMID 28431233]; MATR3 (BioGRID) [PMID 28431233]; MSI1 (BioGRID) [PMID 28431233]; MSI2 (BioGRID) [PMID 28431233]; MYEF2 (BioGRID) [PMID 28431233].
MIR19B2 interacts with NOL6 (BioGRID) [PMID 28431233]; NONO (BioGRID) [PMID 28431233]; NUDT21 (BioGRID) [PMID 28431233]; PATL1 (BioGRID) [PMID 28431233]; PDCD11 (BioGRID) [PMID 28431233]; PRMT1 (BioGRID) [PMID 28431233]; PTBP1 (BioGRID) [PMID 28431233]; PTBP3 (BioGRID) [PMID 28431233]; PUF60 (BioGRID) [PMID 28431233]; PUM1 (BioGRID) [PMID 28431233]; PURA (BioGRID) [PMID 28431233]; QARS1 (BioGRID) [PMID 28431233]; QKI (BioGRID) [PMID 28431233]; RARS1 (BioGRID) [PMID 28431233]; RBFOX2 (BioGRID) [PMID 28431233]; RBM14 (BioGRID) [PMID 28431233]; RBM14-RBM4 (BioGRID) [PMID 28431233]; RBM4 (BioGRID) [PMID 28431233]; RBMS2 (BioGRID) [PMID 28431233]; RTCA (BioGRID) [PMID 28431233]; RTCB (BioGRID) [PMID 28431233]; SART3 (BioGRID) [PMID 28431233]; SF1 (BioGRID) [PMID 28431233]; SF3A1 (BioGRID) [PMID 28431233]; SF3B1 (BioGRID) [PMID 28431233].
MIR19B2 interacts with SF3B2 (BioGRID) [PMID 28431233]; SF3B3 (BioGRID) [PMID 28431233]; SF3B4 (BioGRID) [PMID 28431233]; SFPQ (BioGRID) [PMID 28431233]; SPOUT1 (BioGRID) [PMID 28431233]; SUGP2 (BioGRID) [PMID 28431233]; SYMPK (BioGRID) [PMID 28431233]; SYNCRIP (BioGRID) [PMID 28431233]; TAF15 (BioGRID) [PMID 28431233]; TRA2B (BioGRID) [PMID 28431233]; TRIM25 (BioGRID) [PMID 28431233]; U2SURP (BioGRID) [PMID 28431233]; UPF1 (BioGRID) [PMID 28431233]; USP36 (BioGRID) [PMID 28431233]; UTP20 (BioGRID) [PMID 28431233]; YBX1 (BioGRID) [PMID 28431233]; YBX3 (BioGRID) [PMID 28431233]; ZFR (BioGRID) [PMID 28431233]; ZNF346 (BioGRID) [PMID 28431233]; ZNF385A (BioGRID) [PMID 28431233].